Pyruvate dehydrogenase complex variants (PDC-V)
Drosophila melanogaster, FlyBase gene groups

Identifier: FBgg0001925
Parent terms: subgroup of Mitochondrial alpha-ketoacid dehydrogenase complexes (MKDC)
Child terms with annotated genes: Pyruvate dehydrogenase complex - pdha2 variant (PDC-T) (7); Pyruvate dehydrogenase complex - pdha1 variant (PDC-S) (7)

Pyruvate dehydrogenase complex - pdha2 variant (PDC-T) (7):
muc Pdhb Dld Pdk CG7024 Pdp CG3626

Pyruvate dehydrogenase complex - pdha1 variant (PDC-S) (7):
muc, Pdp, Dld, CG3626, Pdha, Pdhb, Pdk
